PIGMENTARY DISORDER, RETICULATE, WITH SYSTEMIC MANIFESTATIONS
Homo sapiens, DisGeNET, all sources

UMLS: C1845050
Class: Disease or Syndrome

Score 0.3 or more (1):
POLA1

Score 0.1 to 0.3 (2):
POLA1, VEGFA

Score below 0.1, mostly text-mined (206):
IL6, TNF, EPO, MMP9, CXCL8, POSTN, ACE, FGF2, HMGB1, IFNG, CCN1, CCL2, EDN1, GDNF, REN, AGT, ALB, ANPEP, BDNF, FGFR1, FN1, GFAP, HP, TNC, IL10,
IL17A, KDR, LGALS1, LOX, MMP2, NFKB1, NOS3, TNFRSF11B, PGF, TGFB1, TIMP3, VWF, STK38, HEMGN, ANGPTL8, NLRP3, MIR126, MIR423, ACHE, ADM, ADRB3, AGER, ANGPT2, ANXA5, APOA2,
APOE, ARSF, ATF4, ATP1A3, BSG, CAPN5, C9, CASP1, RUNX1, CNTF, CP, ATF2, CCN2, CTNNB1, CTSH, CUX1, CFD, DPEP1, ENO2, ERBB3, F10, FLT1, FPR2, GFRA1, GFRA2,
GH1, CXCL1, HCLS1, HGF, NRG1, HMOX1, HSPA5, HSPG2, ICAM1, IGF1, IGFBP3, IL1B, IL2RB, IL4, CXCR2, IL11, IL11RA, IL13, IL18, CXCL10, ITGA5, ITGAV, ITIH2, KRT1, LEP,
LTA, MEFV, MIF, MMP8, MMP14, CD200, NGF, NUCB2, PEBP1, SERPINE1, PCSK2, PECAM1, PLAT, PLXNA2, PML, PON2, PPARG, MAPK3, PRPH, PSMD4, PTN, PTPRC, RBP3, RELA, S100A9,
S100B, CCL3, CCL15, CCL21, SELP, SRSF1, SRSF5, SRSF6, SOD2, SORD, SP1, SPARC, SPP1, SST, SYT1, TCF3, TCF7L2, TRD, TGFB2, THBS1, TIMP1, TIMP2, TMSB4X, TNFRSF1B, NELFE,
PLA2G7, PPM1D, KHSRP, TNFSF11, AOC3, TNFRSF11A, APLN, CD163, ADIPOQ, TNFSF15, ATP6AP2, FST, HYOU1, HPSE, PSIP1, MMRN1, SIRT1, SIGLEC7, ANGPTL3, CD274, NOX4, ANGPTL4, LEF1, TNFRSF12A, IL17D,
ROBO4, BCOR, IL26, MYDGF, RETN, PLXDC1, VSIR, GORASP1, WNK1, VASH2, MFRP, C1QTNF5, SNAP47, LRG1, PIWIL4, TMEM217, IL27, LAMA1, MALRD1, MALAT1, C1QTNF12, MIR122, MIR146A, MIR15A, MIR17,
MIR203A, MIR21, MIR23A, MIR320A, MIR20B, HOTAIR
